# MERTK (MER proto-oncogene, tyrosine kinase)

Organism: Homo sapiens
Source: KEA3, STRING.bind library
Content: physical partners from STRING

Interacting proteins (14):
IGDCC3, VAV1, PROS1, BIRC6, PATJ, DLG5, CASK, GRID2IP, MAGI3, GAS6, PDZD2, A1BG-AS1, SGK3, LNX1
